Transcription factor: DUX4 (double homeobox 4)
Species: Homo sapiens
Database: ChEA3 tissue library, prostate
Content: genes co-expressed with the factor in samples of this tissue

Co-expressed genes (300):
F13B, RGS8, RP11-384A12.1, BNIP3P41, AC066615.1, RP11-432M8.18, RP11-478C1.8, CBX5P1, RP11-811I15.1, FABP5P3, SMIM43, KRT8P44, GPR45, RP11-90K18.1, RPL35AP30, RPL31P15, RP11-483E23.9, IL17F, ELK1P1, AC108925.1, RP11-1277H1.3, DDX18P6, ADRA2B, MTCYBP10, AC114783.1,
CTD-2299I21.1, SALL1P1, AC098831.4, ZSWIM5P3, FLT1P1, CSN1S1, RP11-588F10.1, RP11-149P14.1, RP11-12L8.2, RP11-442P12.2, RP11-85D18.1, SALL4P1, RCC2P8, CRYGD, TRAV28, RP11-97F8.1, C4orf51, RP4-798A17.5, RETNLB, SNRPGP9, RP11-84O12.2, GGT8P, ZNF847P, TAS2R1, PIN1P1,
RPS12P5, RP11-101B14.1, PRAMEF7, RTP1, RRM2P2, KRT18P44, OR2J3, HMGB1P30, PLA2G12AP2, RP11-388E23.4, RP11-814M22.2, NEK4P2, RP5-1004I9.2, HMGB3P12, RP11-589F4.2, TRAV8-4, CLPTM1LP1, PHKBP1, MTND1P31, PABPC1P8, POU5F1P6, RP11-321E2.7, RP11-512N21.1, RP11-719N22.1, RP11-448N11.3,
FDPSP6, EIF4EBP2P1, ZKSCAN8P2, LL22NC03-123E1.5, BNIP3P31, RP11-72M10.5, KRT8P27, OR9G4, RP11-163I18.2, RP11-787P24.2, PAXBP1P1, RP11-286H14.2, ELOCP13, CYP2C44, OR5M8, CHCHD2P4, OR5H14, RP11-68L18.2, OR5H15, MTND4LP9, OR6D1P, CHRNA9, MOB1AP1, RPS27P5, LYPLA1P1,
RP11-344A7.1, CTD-2267D19.7, RP11-318K12.1, OR4A16, RP3-377O6.2, CYB5AP4, ZNF646P1, RP1-172I22.1, RP11-359P18.7, VPREB1, CTHRC1P1, C2orf69P2, PABPC1P5, GAPDHP25, RP11-356C4.6, HMGN1P16, OR5BR1P, OR5M10, OR6C65, RP11-496I2.8, RP11-505K1.1, RP11-748L13.7, OR9G3P, ELOCP30, OR2T12,
RPL36P18, IFNWP15, RP11-160N1.8, CCDC34P1, PDCL3P7, OR10J1, RP11-232D9.2, RP11-392L5.2, CDY22P, TAS2R7, RP11-157B13.13, RP11-157B13.3, PSMA6P3, RP11-122C5.2, NOS2P2, RP11-463H24.1, AC119403.1, OR2Z1, GAPDHP53, RP11-11N6.1, OR5M1, OR1D4, AC018712.2, RP5-967N21.2, CTD-2521M24.10,
KB-1433G4.1, EDDM3DP, CTB-88F18.2, RP11-568J23.7, PRAMEF34P, OR4A1P, RP11-342F21.1, RP11-731D1.3, SPAG11A, STRA8, RP11-231E6.3, TUBB4BP1, AC008173.1, RPL30P5, TAS1R2, KRT18P50, AC013269.5, OR2M5, RP4-560B9.6, RP11-250H24.6, RP11-377H23.1, RP11-313I2.7, TPM3P3, AC010153.3, CENPUP1,
EI24P2, RP11-524L6.3, FAM166AP3, RP11-93K22.1, RP11-296L22.7, RP11-451H23.2, AC018892.9, MPRIPP1, TRAJ33, RP4-725K1.1, KIR2DP1, CHRNB3, RP1-300I2.3, POLR3GP2, KRT128P, RP11-38O23.3, C2orf69P4, TMSB10P2, PTH1R, CNN2P7, RP11-290L7.5, UQCRHP4, DEFB103B, SFPQP1, RPS12P21,
RP3-388M5.8, MTND2P31, RP11-338L22.3, CTC-507E2.2, ZNF886P, RP11-395M19.1, AC080002.1, DUTP8, RP11-481E4.1, RP11-1134I14.2, RP11-760D2.10, AC016753.1, CD8B2, RPRM, MTATP6P14, RP11-536C10.19, RP11-481H12.1, RP11-107P7.1, SCN10A, RP11-455J15.1, HMGB1P46, MRGPRX2, TPST2P1, KRT8P20, MTCO2P4,
RP11-440D17.6, BGLAP, RP4-666O22.3, RP11-564C24.1, RP11-641C17.4, GAPDHP41, CFAP95, RP11-572P18.2, OR6M3P, MTND1P35, CNTNAP3P1, RPS7P2, RPL35AP3, RP11-521D12.4, CTD-2244C20.1, UQCRBP3, FAM197Y7, PTTG2, CFTRP1, RPEP2, SPATA31B1P, CBX3P3, UGT2B29P, FAM106DP, TOMM22P6,
RP11-121C6.4, RP11-678G14.5, TRAV34, RTN3P1, MRM3P1, OR5I1, RP11-678B3.1, FAM47C, RP11-219H23.2, OR2N1P, RP11-434H6.2, NDUFB4P6, SLC25A3P1, RP11-552J9.12, OR52X1P, MTCYBP22, OR8I1P, SLC9B1P4, CARS1P2, MS4A5, FAM86MP, CTD-2036J7.1, MARCHF11, RPL23AP93, CTB-152G17.4,
THAP12P8, TAS2R60, GTF2F2P2, METTL24, NOL8P1, RP11-228G3.1, ATP5MC1P1, RP11-736K12.1, OR56A3, C10orf105, RP11-762B21.5, KCNA1, IGHV7-34-1, LL22NC03-88E1.18, OR11I1P, AC005777.3, PABPC1P2, ISCUP1, E2F3P1, HCFC2P1, RP5-901A4.5, RP11-1G11.2, OR7E158P, AC008694.3, TUBB8P2
